aminoacyl-tRNA metabolism involved in translational fidelity
Saccharomyces cerevisiae S288C, Gene Ontology annotations

Any process which detects an amino-acid acetylated tRNA is charged with the correct amino acid, or removes incorrect amino acids from a charged tRNA. This process can be performed by tRNA synthases, or by subsequent reactions after tRNA aminoacylation.

Identifier: GO:0106074
Parent terms: is a tRNA metabolic process; is a regulation of translational fidelity
Aspect: biological process
Evidence codes: IEA electronic annotation; IGI genetic interaction; IMP mutant phenotype

Genes annotated directly (1):
- YNL040W (putative alanine--tRNA ligase): involved in, IGI with THS1 PMID:38869066; IMP PMID:38869066

Genes annotated directly: involved in, IEA (10):
ALA1, ARC1, CDC60, DTD1, FRS2, ILS1, ISM1, NAM2, VAS1, YHR020W
